# viable swollen vegetative cell with abnormal cell shape

Organism: Schizosaccharomyces pombe
Source: PomBase single-locus phenotype annotations

A cell morphology phenotype observed in the vegetative growth phase of the life cycle in which a cell is viable, and has an abnormal shape and a larger volume than normal.

Genes whose perturbation gives this phenotype (2):
- gdt1 (GDT1-like protein): gdt1delta (deletion, microscopy) PMID:42742843
- asp1 (inositol hexakisphosphate kinase/inositol pyrophosphate synthase): asp1delta (deletion, microscopy) PMID:23697806

Further genes annotated to more specific terms (11):
shk1, srp54, tea4, int6, moe1, rga6, mid1, act1, pck1, its8, kin1

Identifier: FYPO:0002402
Synonyms: viable swollen cell with abnormal cell shape during vegetative growth; viable vegetative cell with increased cell volume and abnormal cell shape
Parent terms: is a viable vegetative cell with abnormal cell shape; is a viable swollen vegetative cell
Child terms with annotated genes: viable elongated vegetative cell with swollen medial region (4); viable swollen spheroid vegetative cell (2); viable curved, elongated, swollen vegetative cell (2); viable branched, swollen vegetative cell (3)
